Organism: Homo sapiens
Source: miEAA, GO Annotations mature

microRNAs (10):
hsa-let-7b-5p hsa-miR-126-3p hsa-miR-21-5p hsa-miR-221-3p hsa-miR-222-3p hsa-miR-23a-3p hsa-miR-24-3p hsa-miR-27a-3p hsa-miR-27b-3p hsa-miR-519d-3p

microRNA set: positive regulation of ERK1 and ERK2 cascade (GO:0070374)
